Curated Gene Ontology annotations of one organism
Evidence codes: ISS sequence or structural similarity

ATP hydrolysis activity (molecular function, GO:0016887)
- Q81754 (Genome polyprotein): enables, ISS

ribonucleoside triphosphate phosphatase activity (molecular function, GO:0017111)
- Q81754: enables, ISS

host cell cytoplasm (cellular component, GO:0030430)
- Q81754: located in, ISS

host cell endoplasmic reticulum membrane (cellular component, GO:0044167)
- Q81754: located in, ISS

host cell lipid droplet (cellular component, GO:0044186)
- Q81754: located in, ISS

host cell mitochondrial membrane (cellular component, GO:0044191)
- Q81754: located in, ISS

host cell mitochondrion (cellular component, GO:0033650)
- Q81754: located in, ISS

host cell nucleus (cellular component, GO:0042025)
- Q81754: located in, ISS

host cell plasma membrane (cellular component, GO:0020002)
- Q81754: located in, ISS

Organism: Hepatitis C virus (isolate HC-G9)
